Structure: valvula cerebelli
Species: Danio rerio
Database: Alliance of Genome Resources curated wild-type expression
Description: Brain structure which is caudally attached to the rostral medulla oblongata and extends into the tectal ventricle. The valvula cerebelli consists of a granular and a molecular layer along with aggregations of large Purkinje and eurydendroid cells and is uniquely present in ray-finned fishes. From Neuroanatomy of the Zebrafish Brain.
Identifier: ZFA:0000603
Synonyms: valvula cerebellum
Parent terms: is a anatomical entity; is a multi-tissue structure; part of cerebellum
Child terms with annotated genes: medial valvula cerebelli (21); lateral valvula cerebelli (22); granular layer valvula cerebelli (36); molecular layer valvula cerebelli (15); Purkinje cell layer valvula cerebelli (67); eurydendroid cell (3)
Aspect: zebrafish anatomy

Genes expressed here (83):
- cyp21a2 (cytochrome P450 family 21 subfamily A member 2): (Adult, RNA in situ) PMID:29486070
- prom1b (prominin 1 b): (Adult, RNA in situ) PMID:23723983
- slitrk4 (SLIT and NTRK-like family, member 4): (Larval:Days 7-13, RNA in situ) PMID:24123428
- cyp17a2 (cytochrome P450, family 17, subfamily A, polypeptide 2): (Adult, RNA in situ) PMID:29486070
- cadm4 (cell adhesion molecule 4): (Hatching:Long-pec, RNA in situ) PMID:18095341
- fdx1b (ferredoxin 1b): (Adult, RNA in situ) PMID:29486070
- adra2a (adrenoceptor alpha 2A): (Adult, immunohistochemistry) PMID:18300261
- fgf8b (fibroblast growth factor 8b): (Adult, RNA in situ) PMID:18666124
- ucp1 (uncoupling protein 1): (Adult, RNA in situ) PMID:21464954
- prkcba (protein kinase C, beta a): (Larval:Day 5, RNA in situ) PMID:29341136
- prkcg (protein kinase C, gamma): (Larval:Day 5, RNA in situ) PMID:29341136; (Larval:Protruding-mouth, RNA in situ) PMID:29341136
- prkcbb (protein kinase C, beta b): (Larval:Protruding-mouth, RNA in situ) PMID:29341136; (Larval:Day 5, RNA in situ) PMID:29341136
- slc17a7a (solute carrier family 17 member 7a): (Larval:Day 5, RNA in situ) PMID:19371731
- cyp17a1 (cytochrome P450 family 17 subfamily A member 1): (Adult, RNA in situ) PMID:29486070
- or30bu1 (odorant receptor, family 30, subfamily BU, member 1): (Adult, RNA in situ) PMID:36944644
- mycn (MYCN proto-oncogene, bHLH transcription factor): (Larval:Day 5, RNA in situ) PMID:20181601
- slitrk1 (SLIT and NTRK like family member 1): (Larval:Protruding-mouth, RNA in situ) PMID:24123428
- stau1 (staufen double-stranded RNA binding protein 1): (Adult, RNA in situ) PMID:15567725
- hcn2b (hyperpolarization activated cyclic nucleotide gated potassium and sodium channel 2b): (Adult, RNA in situ) PMID:40962048
- pax2a (paired box 2a): (Adult, RNA in situ) PMID:28713249
- oprd1b (opioid receptor, delta 1b): (Adult, RNA in situ) PMID:17170080
- septin8b (septin 8b): (Adult, RNA in situ) PMID:28414113
- pgr (progesterone receptor): (Adult, RNA in situ) PMID:22140581
- adcyap1b (adenylate cyclase activating polypeptide 1b): (Adult, immunohistochemistry) PMID:29535004
- atoh1c (atonal bHLH transcription factor 1c): (Larval:Day 5, RNA in situ) PMID:41097006
- alpl (alkaline phosphatase, biomineralization associated): (Adult, RNA in situ) PMID:32770041
- septin10 (septin 10): (Hatching:Long-pec, RNA in situ) PMID:39672481
- cyp11a1.1 (cytochrome P450 family 11 subfamily A member 1, tandem duplicate 1): (Adult, RNA in situ) PMID:29486070
- ldlra (low density lipoprotein receptor a): (Adult, RNA in situ) PMID:39551948
- septin12 (septin 12): (Hatching:Long-pec, RNA in situ) PMID:39672481
- gdf7 (growth differentiation factor 7): (Larval:Days 7-13, RNA in situ) PMID:20181601
- slitrk3b (SLIT and NTRK-like family, member 3b): (Larval:Days 7-13, RNA in situ) PMID:24123428
- mchr1a (melanin-concentrating hormone receptor 1a): (Adult, RNA in situ) PMID:19827161
- trpc3 (transient receptor potential cation channel, subfamily C, member 3): (Larval:Day 5, RNA in situ) PMID:24038627
- ppp1r1b (protein phosphatase 1, regulatory (inhibitor) subunit 1B): (Adult, immunohistochemistry) PMID:27540357
- grm8b (glutamate metabotropic receptor 8b): (Adult, RNA in situ) PMID:35769333
- cadm2a (cell adhesion molecule 2a): (Adult, RNA in situ) PMID:18095341
- msi1b (musashi RNA binding protein 1b): (Adult, RNA in situ) PMID:23723983
- grm1a (glutamate metabotropic receptor 1a): (Larval:Day 5, RNA in situ) PMID:23047810; (Larval:Protruding-mouth, RNA in situ) PMID:23047810
- slco1c1 (solute carrier organic anion transporter family, member 1C1): (Adult, RNA in situ) PMID:31797746
- spred2b (sprouty related EVH1 domain containing 2b): (Adult, RNA in situ) PMID:27427471
- ldlrb (low density lipoprotein receptor b): (Adult, RNA in situ) PMID:39551948
- cyp11a1.2 (cytochrome P450 family 11 subfamily A member 1, tandem duplicate 2): (Adult, RNA in situ) PMID:29486070
- aldoca (aldolase, fructose-bisphosphate C, a): (Adult, RNA in situ) PMID:38331943
- pcp4a (Purkinje cell protein 4a): (Larval:Days 14-20, RNA in situ) PMID:16506201
- hsd3b2 (hydroxy-delta-5-steroid dehydrogenase, 3 beta- and steroid delta-isomerase 2): (Adult, RNA in situ) PMID:29486070
- creb1a (cAMP responsive element binding protein 1a): (Adult, immunohistochemistry) PMID:17531969
- id2a (inhibitor of DNA binding 2a): (Adult, RNA in situ) PMID:26107416
- grm8a (glutamate metabotropic receptor 8a): (Adult, RNA in situ) PMID:35769333
- slc25a27 (solute carrier family 25 member 27): (Adult, RNA in situ) PMID:21464954
- atoh1b (atonal bHLH transcription factor 1b): (Larval:Day 5, RNA in situ) PMID:29548943
- grm3 (glutamate metabotropic receptor 3): (Larval:Day 5, RNA in situ) PMID:23047810
- oprk1 (opioid receptor, kappa 1): (Adult, RNA in situ) PMID:16842913
- cadm2b (cell adhesion molecule 2b): (Adult, RNA in situ) PMID:18095341
- setd5 (SET domain containing 5): (Adult, RNA in situ) PMID:36613611
- fdx1 (ferredoxin 1): (Adult, RNA in situ) PMID:29486070
- atoh1a (atonal bHLH transcription factor 1a): (Hatching:Long-pec, RNA in situ) PMID:20181601; (Larval:Day 4, RNA in situ) PMID:20181601; 8 more
- or30bt1 (odorant receptor family 30, subfamily BT, member 1): (Adult, RNA in situ) PMID:36944644
- ca8 (carbonic anhydrase 8 (inactive)): (Adult, RNA in situ) PMID:38331943
- ucp2 (uncoupling protein 2): (Adult, RNA in situ) PMID:21464954
- cadm1a (cell adhesion molecule 1a): (Hatching:Long-pec, RNA in situ) PMID:18095341
- gdnfa (glial cell derived neurotrophic factor a): (Adult, immunohistochemistry) PMID:18072082
- cyp11c1 (cytochrome P450, family 11, subfamily C, polypeptide 1): (Adult, RNA in situ) PMID:29486070
- stub1 (STIP1 homology and U-Box containing protein 1): (Adult, RNA in situ) PMID:34630034
- pvalb7 (parvalbumin 7): (Adult, RNA in situ) PMID:38331943
- or109-6 (odorant receptor, family 42, subfamily A, member 3): (Adult, RNA in situ) PMID:36944644
- fanca (FA complementation group A): (Adult, RNA in situ) PMID:19101574
- cadm3 (cell adhesion molecule 3): (Adult, RNA in situ) PMID:18095341; (Hatching:Long-pec, RNA in situ) PMID:18095341
- zbtb18 (zinc finger and BTB domain containing 18): (Adult, RNA in situ) PMID:26107416
- or55e1 (odorant receptor, family 55, subfamily E, member 1): (Adult, RNA in situ) PMID:36944644
- hsd3b1 (hydroxy-delta-5-steroid dehydrogenase, 3 beta- and steroid delta-isomerase 1): (Adult, RNA in situ) PMID:29486070
- pcdh19 (protocadherin 19): (Adult, RNA in situ) PMID:25612302
- cadm1b (cell adhesion molecule 1b): (Hatching:Long-pec, RNA in situ) PMID:18095341; (Adult, RNA in situ) PMID:18095341
- pcsk9 (proprotein convertase subtilisin/kexin type 9): (Adult, RNA in situ) PMID:39551948
- kiss1ra (KISS1 receptor a): (Adult, immunohistochemistry) PMID:31471710
- id4 (inhibitor of DNA binding 4): (Adult, RNA in situ) PMID:26107416
- id3 (inhibitor of DNA binding 3): (Adult, RNA in situ) PMID:26107416
- mdka (midkine a): (Adult, RNA in situ) PMID:35204047
- mpz (myelin protein zero): (Adult, immunohistochemistry) PMID:21452240
- ucp3 (uncoupling protein 3): (Adult, RNA in situ) PMID:21464954
- fosab (Fos proto-oncogene, AP-1 transcription factor subunit b): (Adult, RNA in situ) PMID:40858777
- prkcaa (protein kinase C, alpha, a): (Larval:Day 5, RNA in situ) PMID:29341136
- septin8a (septin 8a): (Adult, RNA in situ) PMID:28414113

Further genes annotated to more specific terms (101):
- rbfox1 (RNA binding fox-1 homolog 1)
- atp2a3 (ATPase sarcoplasmic/endoplasmic reticulum Ca2+ transporting 3)
- dyrk1aa (dual-specificity tyrosine-(Y)-phosphorylation regulated kinase 1A, a)
- st6galnac5b (ST6 (alpha-N-acetyl-neuraminyl-2,3-beta-galactosyl-1,3)-N-acetylgalactosaminide alpha-2,6-sialyltransferase 5b)
- atxn7 (ataxin 7)
- opn8a (opsin 8, group member a)
- fbrsl1 (fibrosin like 1)
- pfkfb3 (6-phosphofructo-2-kinase/fructose-2,6-biphosphatase 3)
- fxr1 (FMR1 autosomal homolog 1)
- camk2d1 (calcium/calmodulin dependent protein kinase II delta 1)
- znf385c (zinc finger protein 385C)
- dnajb6b (DnaJ heat shock protein family (Hsp40) member B6b)
- lmo1 (LIM domain only 1)
- septin3 (septin 3)
- gabra1 (gamma-aminobutyric acid type A receptor subunit alpha1)
- slc1a3b (solute carrier family 1 member 3b)
- opn8c (opsin 8, group member c)
- dazap1 (DAZ associated protein 1)
- sema7a (semaphorin 7A (JohnMiltonHagen blood group))
- prkcab (protein kinase C, alpha, b)
- dyrk1ab (dual-specificity tyrosine-(Y)-phosphorylation regulated kinase 1A, b)
- barhl1a (BarH like homeobox 1a)
- nes (nestin)
- opn7a (opsin 7, group member a)
- nlgn2b (neuroligin 2b)
- lingo4b (leucine rich repeat and Ig domain containing 4b)
- foxp1b (forkhead box P1b)
- opn6a (opsin 6, group member a)
- mbpa (myelin basic protein a)
- skor2 (SKI family transcriptional corepressor 2)
- gad1b (glutamate decarboxylase 1b)
- relnl (reelin, like)
- prl2 (prolactin 2)
- rgs3a (regulator of G protein signaling 3a)
- pink1 (PTEN induced kinase 1)
- itpr1b (inositol 1,4,5-trisphosphate receptor, type 1b)
- srrm4 (serine/arginine repetitive matrix 4)
- phactr4b (phosphatase and actin regulator 4b)
- nhsl1a (NHS-like 1a)
- armc9 (armadillo repeat containing 9)
- pvalb6 (parvalbumin 6)
- nlgn3a (neuroligin 3a)
- scn8aa (sodium channel, voltage gated, type VIII, alpha subunit a)
- st8sia2 (ST8 alpha-N-acetyl-neuraminide alpha-2,8-sialyltransferase 2)
- ncam1a (neural cell adhesion molecule 1a)
- opn7d (opsin 7, group member d)
- opn6b (opsin 6, group member b)
- cdh6 (cadherin 6)
- inab (internexin neuronal intermediate filament protein, alpha b)
- gfod2 (Gfo/Idh/MocA-like oxidoreductase domain containing 2)
- gad2 (glutamate decarboxylase 2)
- fabp7a (fatty acid binding protein 7, brain, a)
- prr12a (proline rich 12a)
- nlgn1 (neuroligin 1)
- neurod1 (neuronal differentiation 1)
- sncb (synuclein, beta)
- dgkh (diacylglycerol kinase, eta)
- septin5a (septin 5a)
- gnaq (G protein subunit alpha q)
- camkvl (CaM kinase-like vesicle-associated, like)
- slc17a6a (solute carrier family 17 member 6a)
- barhl1b (BarH like homeobox 1b)
- nlgn3b (neuroligin 3b)
- kcnj3a (potassium inwardly rectifying channel subfamily J member 3a)
- opn7b (opsin 7, group member b)
- grid2 (glutamate ionotropic receptor delta type subunit 2)
- sncgb (synuclein, gamma b (breast cancer-specific protein 1))
- olig2 (oligodendrocyte lineage transcription factor 2)
- inaa (internexin neuronal intermediate filament protein, alpha a)
- pbxip1b (pre-B-cell leukemia homeobox interacting protein 1b)
- ebf3a (EBF transcription factor 3a)
- rorb (RAR-related orphan receptor B)
- ssx2ipb (synovial sarcoma, X breakpoint 2 interacting protein b)
- kcnk10a (potassium two pore domain channel subfamily K member 10a)
- mb (myoglobin)
- foxp4 (forkhead box P4)
- kcnc3a (potassium voltage-gated channel subfamily C member 3a)
- mpped1 (metallophosphoesterase domain containing 1)
- fmr1 (fragile X messenger ribonucleoprotein 1)
- pikfyve (phosphoinositide kinase, FYVE finger containing)
- trim66 (tripartite motif containing 66)
- nptx2a (neuronal pentraxin 2a)
- gfod1 (Gfo/Idh/MocA-like oxidoreductase domain containing 1)
- skor1b (SKI family transcriptional corepressor 1b)
- casq2 (calsequestrin 2)
- ptf1a (pancreas associated transcription factor 1a)
- grid2ipa (Grid2 interacting protein a)
- mir133b (microRNA 133b)
- st8sia4 (ST8 alpha-N-acetyl-neuraminide alpha-2,8-sialyltransferase 4)
- slc2a3b (solute carrier family 2 member 3b)
- opn7c (opsin 7, group member c)
- auts2a (activator of transcription and developmental regulator AUTS2 a)
- opn8b (opsin 8, group member b)
- roraa (RAR-related orphan receptor A, paralog a)
- septin5b (septin 5b)
- si:dkey-35i13.1 (si:dkey-35i13.1)
- gabbr1a (gamma-aminobutyric acid type B receptor subunit 1a)
- reln (reelin)
- nlgn2a (neuroligin 2a)
- plxdc1 (plexin domain containing 1)
- prr12b (proline rich 12b)
